# spliceosomal complex

Organism: Canis lupus familiaris
Source: Gene Ontology annotations
Aspect: cellular component
Evidence codes: IBA biological aspect of ancestor; IEA electronic annotation; ISS sequence or structural similarity

Any of a series of ribonucleoprotein complexes that contain snRNA(s) and small nuclear ribonucleoproteins (snRNPs), and are formed sequentially during the spliceosomal splicing of one or more substrate RNAs, and which also contain the RNA substrate(s) from the initial target RNAs of splicing, the splicing intermediate RNA(s), to the final RNA products. During cis-splicing, the initial target RNA is a single, contiguous RNA transcript, whether mRNA, snoRNA, etc., and the released products are a spliced RNA and an excised intron, generally as a lariat structure. During trans-splicing, there are two initial substrate RNAs, the spliced leader RNA and a pre-mRNA.

Genes annotated directly (3):
- SF3A3 (splicing factor 3a subunit 3): part of, IEA; IBA
- TFIP11 (tuftelin interacting protein 11): part of, IEA; ISS
- KHDC4 (KH domain containing 4, pre-mRNA splicing factor): colocalizes with, IBA; IEA

Genes annotated directly: part of, IBA (19):
- TRA2B (transformer 2 beta homolog)
- A0A8I3S8H8
- A0A8I3RY09
- NUCLEOLIN (nucleolin multifunctional protein)
- A0A8I3MDV1
- A0A8I3PG39
- DHX40 (DEAH-box helicase 40)
- U2AF1L4 (U2 small nuclear RNA auxiliary factor 1 like 4)
- TRA2A (transformer 2 alpha homolog)
- SNRPA1 (small nuclear ribonucleoprotein polypeptide A')
- A0A8I3Q1Q0
- A0A8I3S624
- ZRSR2 (zinc finger CCCH-type, RNA binding motif and serine/arginine rich 2)
- LOC100687756 (transformer-2 protein homolog beta-like)
- RBMX (RNA binding motif protein X-linked)
- A0A8I3S302
- CIRBP (cold inducible RNA binding protein)
- DDX41 (DEAD-box helicase 41)
- U2AF1 (U2 small nuclear RNA auxiliary factor 1)

Genes annotated directly: part of, IEA (93):
- A0A8I3MLN3
- A0A8I3MN89
- A0A8I3MU46
- A0A8I3N3I9
- A0A8I3NNX8
- A0A8I3P279
- A0A8I3P431
- A0A8I3P4C0
- A0A8I3Q794
- A0A8I3QC65
- API5 (apoptosis inhibitor 5)
- AQR (aquarius intron-binding spliceosomal factor)
- BCAS2 (BCAS2 pre-mRNA processing factor)
- BCLAF3 (BCLAF1 and THRAP3 family member 3)
- BUD13 (BUD13 homolog)
- BUD31 (BUD31 spliceosome associated protein)
- CASC3 (CASC3 exon junction complex subunit)
- CDC40 (cell division cycle 40)
- CIRSR (corepressor of RBPJ and splicing regulator)
- CRNKL1 (crooked neck pre-mRNA splicing factor 1)
- CWC15 (CWC15 spliceosome associated protein homolog)
- CWC22 (CWC22 spliceosome associated protein homolog)
- CWC25 (CWC25 spliceosome associated protein homolog)
- CWF19L2 (CWF19 like cell cycle control factor 2)
- DDX23 (DEAD-box helicase 23)
- DHX15 (DEAH-box helicase 15)
- DHX16 (DEAH-box helicase 16)
- DHX8 (DEAH-box helicase 8)
- EFTUD2 (elongation factor Tu GTP binding domain containing 2)
- EIF4A3 (eukaryotic translation initiation factor 4A3)
- GEMIN2 (gem nuclear organelle associated protein 2)
- HNRNPA2B1 (heterogeneous nuclear ribonucleoprotein A2/B1)
- ISY1 (ISY1 spliceosome associated protein)
- LOC111098242 (small nuclear ribonucleoprotein G-like)
- LOC119874741 (splicing factor 3B subunit 6)
- LOC488929 (WW domain-binding protein 11)
- LSM3 (LSM3 homolog, U6 small nuclear RNA and mRNA degradation associated)
- LSM4 (LSM4 homolog, U6 small nuclear RNA and mRNA degradation associated)
- MAGOH (mago homolog, exon junction complex subunit)
- NKAP (NFKB activating protein)
- PLRG1 (pleiotropic regulator 1)
- PPIL2 (peptidylprolyl isomerase like 2)
- PPIL4 (peptidylprolyl isomerase like 4)
- PPWD1 (peptidylprolyl isomerase domain and WD repeat containing 1)
- PRKRIP1 (PRKR interacting protein 1)
- PRPF18 (pre-mRNA processing factor 18)
- PRPF3 (pre-mRNA processing factor 3)
- PRPF31 (pre-mRNA processing factor 31)
- PRPF4 (pre-mRNA splicing tri-snRNP complex factor PRPF4)
- PRPF6 (pre-mRNA processing factor 6)
- PRPF8 (pre-mRNA processing factor 8)
- PSME3IP1 (proteasome activator subunit 3 interacting protein 1)
- PTBP2 (polypyrimidine tract binding protein 2)
- RBM17 (RNA binding motif protein 17)
- RBM22 (RNA binding motif protein 22)
- RBM25 (RNA binding motif protein 25)
- RBM42 (RNA binding motif protein 42)
- RBM8A (RNA binding motif protein 8A)
- RBMX2 (RNA binding motif protein X-linked 2)
- SART1 (spliceosome associated factor 1, recruiter of U4/U6.U5 tri-snRNP)
- SCNM1 (sodium channel modifier 1)
- SF1 (splicing factor 1)
- SF3A1 (splicing factor 3a subunit 1)
- SF3A2 (splicing factor 3a subunit 2)
- SF3B1 (splicing factor 3b subunit 1)
- SF3B2 (splicing factor 3b subunit 2)
- SF3B3 (splicing factor 3b subunit 3)
- SF3B4 (splicing factor 3b subunit 4)
- SF3B5 (splicing factor 3b subunit 5)
- SNRNP25 (small nuclear ribonucleoprotein U11/U12 subunit 25)
- SNRNP40 (small nuclear ribonucleoprotein U5 subunit 40)
- SNRNP48 (small nuclear ribonucleoprotein U11/U12 subunit 48)
- SNRNP70 (small nuclear ribonucleoprotein U1 subunit 70)
- SNRPA (small nuclear ribonucleoprotein polypeptide A)
- SNRPB (small nuclear ribonucleoprotein polypeptides B and B1)
- SNRPC (small nuclear ribonucleoprotein polypeptide C)
- SNRPD3 (small nuclear ribonucleoprotein D3 polypeptide)
- SNRPE (small nuclear ribonucleoprotein polypeptide E)
- SNRPF (small nuclear ribonucleoprotein polypeptide F)
- SNRPG (small nuclear ribonucleoprotein polypeptide G)
- SNW1 (SNW domain containing 1)
- SRSF2 (serine and arginine rich splicing factor 2)
- TXNL4B (thioredoxin like 4B)
- U2AF2 (U2 small nuclear RNA auxiliary factor 2)
- USP39 (ubiquitin specific peptidase 39)
- WBP11 (WW domain binding protein 11)
- WBP4 (WW domain binding protein 4)
- WDR70 (WD repeat domain 70)
- WDR83 (WD repeat domain 83)
- XAB2 (XPA binding protein 2)
- YJU2 (YJU2 splicing factor homolog)
- ZMAT2 (zinc finger matrin-type 2)
- ZNF830 (zinc finger protein 830)

Genes annotated directly: part of, IBA; IEA (24):
- LOC611221 (protein FAM32A-like)
- A0A8I3N326
- A0A8I3RVI2
- MAGOHB (mago homolog B, exon junction complex subunit)
- SLU7 (SLU7 homolog, splicing factor)
- SNIP1 (Smad nuclear interacting protein 1)
- A0A8I3PBR0
- A0A8I3PBG7
- CDC5L (cell division cycle 5 like)
- DNAJC17 (DnaJ heat shock protein family (Hsp40) member C17)
- TXNL4A (thioredoxin like 4A)
- SRRM1 (serine and arginine repetitive matrix 1)
- A0A8I3Q0S2
- DHX32 (DEAH-box helicase 32 (putative))
- A0A8I3S9X7
- CLNS1A (chloride nucleotide-sensitive channel 1A)
- A0A8I3NW38
- CACTIN (cactin, spliceosome C complex subunit)
- C9H9orf78 (chromosome 9 C9orf78 homolog)
- DQX1 (DEAQ-box RNA dependent ATPase 1)
- CTNNBL1 (catenin beta like 1)
- LOC111098753 (protein BUD31 homolog)
- DHX38 (DEAH-box helicase 38)
- A0A8I3Q9G0

Further genes annotated to more specific terms (89):
A0A8I3MFT5, A0A8I3MGC6, A0A8I3MRI2, A0A8I3MYH2, A0A8I3N1C0, A0A8I3N1Q1, A0A8I3N2X6, A0A8I3N8H4, A0A8I3NI14, A0A8I3NP67, A0A8I3NPH2, A0A8I3NQJ9, A0A8I3P8X0, A0A8I3PE01, A0A8I3PHV7, A0A8I3PLW9, A0A8I3PSY8, A0A8I3PTV3, A0A8I3PWT6, A0A8I3Q5I9, A0A8I3RR07, A0A8I3RXL1, A0A8I3S358, A0A8I3S472, A0A8I3S655,
ACIN1, ADAR, ARMC7, CCDC12, CENATAC, CWC27, CWF19L1, DDX42, DDX5, DHX35, ESS2, FRG1, GCFC2, GPATCH1, HNRNPA1, HNRNPF, HNRNPH1, HNRNPK, HNRNPR, HTATSF1, IK, ILF2, ILF3, LOC100684393, LOC119866566,
LOC119874304, LOC119881680, LOC478184, LOC609886, LSM2, LSM7, LSM8, MTREX, NRDE2, PDCD7, PNN, PPIL1, PPIL3, PRPF19, PRPF38A, PRPF39, PRPF40A, PRPF40B, PUF60, RBM41, RBM44, RBM48, RNF113A, RNPC3, SDE2,
SMNDC1, SMU1, SNRNP27, SNRNP35, SNRPD2, STRBP, SYNCRIP, UPF1, YJU2B, ZC3H18, ZCCHC8, ZCRB1, ZFR, ZFR2

Identifier: GO:0005681
Synonyms: spliceosome complex
Parent terms: is a nuclear protein-containing complex; is a ribonucleoprotein complex
Child terms with annotated genes: U2-type spliceosomal complex (82); U12-type spliceosomal complex (44); supraspliceosomal complex (2); prespliceosome (19); precatalytic spliceosome (65); catalytic step 1 spliceosome (45); catalytic step 2 spliceosome (111); post-mRNA release spliceosomal complex (22); post-spliceosomal complex (20)
